Metabolic Syndrome X
Homo sapiens, Harmonizome dataset dbGAP Gene-Trait Associations

OMIM mapping confirmed by DO. [SN]. (Human Disease Ontology, DOID_14221)

Set type: trait
Association: gene-trait associations curated from genetic association studies
Measurement: genetic association by data aggregation from genome-wide association and other genetic association studies

Genes (23):
- ZPR1 (ZPR1 zinc finger)
- G6PC2 (glucose-6-phosphatase catalytic subunit 2)
- GCKR (glucokinase regulator)
- APOA5 (apolipoprotein A5)
- BUD13 (BUD13 spliceosome associated protein)
- LPL (lipoprotein lipase)
- CETP (cholesteryl ester transfer protein)
- MLXIPL (MLX interacting protein like)
- CAMK2B (calcium/calmodulin dependent protein kinase II beta)
- APOB (apolipoprotein B)
- EDC4 (enhancer of mRNA decapping 4)
- ABCA1 (ATP binding cassette subfamily A member 1)
- CCDC121 (coiled-coil domain containing 121)
- GPN1 (GPN-loop GTPase 1)
- NR1H3 (nuclear receptor subfamily 1 group H member 3)
- SPATA31H1 (SPATA31 subfamily H member 1)
- FTO (FTO alpha-ketoglutarate dependent dioxygenase)
- ZNF512 (zinc finger protein 512)
- TOMM40 (translocase of outer mitochondrial membrane 40)
- PPP4R3B (protein phosphatase 4 regulatory subunit 3B)
- GALNT2 (polypeptide N-acetylgalactosaminyltransferase 2)
- ABCB11 (ATP binding cassette subfamily B member 11)
- TFAP2B (transcription factor AP-2 beta)
